Gene set: calcium
Species: Homo sapiens
Database: Harmonizome dataset GAD Gene-Disease Associations
Set type: disease
Association: gene-disease associations curated from genetic association studies
Measurement: genetic association by data aggregation from genome-wide association and other genetic association studies

Genes (59):
MAST2, OFCC1, CSMD1, MIX23, CNTN5, ADAM12, SPTBN1, KCNQ5, C11orf40, TRIM6, DGKD, C5, ZNF98, P3H2, NPAS3, ABTB2, PPP1R9A, EGFLAM, WDR81, EPHX1, ZNF492, USP13, SYT6, ADGRV1, TTC27,
SOX5, ZNF107, OPCML, TUBA3C, NELL1, FAM187B, ST3GAL1, GFRA2, TRIM6-TRIM34, COG5, RALA, LRMDA, GCKR, FAM13A, CASR, SLC13A5, STAB2, RASSF6, EYA2, KDSR, DSCAM, SGCZ, TUBGCP3, ZNF676, BCKDHB,
OR52I1, CPEB3, GATA4, SLCO3A1, KCNJ11, DAPK1, RPH3AL, PTPRB, ZNF415
